CTD Gene-Chemical Interactions
Organism: Homo sapiens
Source: Harmonizome
Chemical-gene interactions curated from literature

## delta(12)-prostaglandin J(2)
Genes: CASP3, EP300, PARP1

## pregnanediol-3 alpha-glucuronide
Genes: KL

## prostaglandin A2
A prostaglandins A that has formula C20H30O4. (Chemical Entities of Biological Interest Ontology, CHEBI_27820)
Genes: CRYAB, GSTA1, GSTA2, GSTM1, TNF

## momordin I (Oleanolic Acid)
Genes: REN

## Uridine Diphosphate Galactose
Genes: GALE, GPR17, UXS1

## diphenylcresyl phosphate
Genes: BCHE

## 3-phenylpropionic acid
A monocarboxylic acid that is propionic acid substituted at position 3 by a phenyl group. (Chemical Entities of Biological Interest Ontology, CHEBI_28631)
Genes: TYR, UGT1A10, UGT1A3, UGT1A7, UGT1A8

## 2,4-dinitrobenzenesulfonic acid
The arenesulfonic acid that is benzenesulfonic acid with two nitro substituents in the 2- and 4-positions. (Chemical Entities of Biological Interest Ontology, CHEBI_53070)
Genes: ADORA3

## 5-amino-2,4-dihydroxy-alpha-methylphenylethylamine
Genes: FOS

## beta-funaltrexamine
A morphinane alkaloid that has formula C25H30N2O6. (Chemical Entities of Biological Interest Ontology, CHEBI_81527)
Genes: CCL5, OPRM1

## N-acetyl-Cys-Gly-Pro-Cys-amide
Genes: MAPK1, MAPK3

## Methyl n-Butyl Ketone
Genes: EPHX1, VIM

## calcium heparin
Genes: SERPINC1

## cyamemazine sulfoxide
Genes: KCNH2

## staphylococcal alpha-toxin
Genes: SELP

## inositol-1,3,4,5,6-pentakisphosphate
Genes: AKT1

## ethyl-p-((E)-2-(5,6,7,8-tetrahydro-5,5,8,8-tetramethyl-2-naphthyl)-1-propenyl)benzoic acid
Genes: KRT16, KRT19, KRT7, KRT8

## dioctanoylphosphatidic acid
Genes: PTGS2

## 2-(5-benzo(1,3)dioxol-5-yl-2-tert-butyl-3H-imidazol-4-yl)-6-methylpyridine hydrochloride
Genes: CDH2, CDKN2B, CTNNB1, SNAI2

## 1-((1-O-octadecyl-2-O-methylglycero)phospho)-3-deoxy-myo-inositol
Genes: SLC2A5

## perfluoro-n-undecanoic acid
Genes: ESR1, PPARA

## 2-methyl-5-HT
Genes: CXCL8, HTR3A, IL1B, IL6

## palmitoleic acid
A hexadecenoic acid with a cis-double bond at position C-9. (Chemical Entities of Biological Interest Ontology, CHEBI_28716)
Genes: ABCA1, APOA1, PON1

## Hair Dyes
Genes: CYP1A2, NAT1, NAT2

## 2-(2-(3,5-difluorophenyl)-2-hydroxyacetamido)-N-(3-methyl-4-oxo-4,5-dihydro-3H-benzo(d)(1,2)diazepin-5-yl)propanamide
Genes: HM13

## ethinyl estradiol, levonorgestrel drug combination
Genes: CRP, PROC, PROS1, SERPINC1

## Linolenic Acids
Any of two trienoic essential fatty acids; a nutrient essential to the formation of prostaglandins. Also used in making paints and synthetic resins. (Chemical Entities of Biological Interest Ontology, CHEBI_25048)
Genes: PPARA, TRPV1

## eicosa-5,11,14-trienoic acid
Genes: EPHX2

## 2-(4-morpholino)ethyl-1-phenylcyclohexane-1-carboxylate
Genes: GRIN1, PRKAA1, SIGMAR1, SIRT1

## chrysophanic acid
Genes: AHR, UGT1A9

